Jensen DISEASES
Organism: Homo sapiens
Source: Enrichr
Each entry lists genes associated with a disease.

Gingival overgrowth: CCN2, SLC71A1, ENAM, RIN2, ANTXR2
Gitelman syndrome: OTOA, CLDN16, FXYD2, BSND, CLCNKB, SLC12A8
Glomerulonephritis: LYN, CSGALNACT1, HBE1, FTH1, CGN, SPG7, GNS
Glycerol kinase deficiency: SLC37A1, GK, PTER, CNR2, IL1RAPL2, IL1RAPL1, DMD, NR0B1
Glycogen storage disease V: MB, CPT2, AMPD1, PYGM, WDTC1, ACACB
Goldberg-Shprintzen syndrome: KIF18A, MED12, EDNRB, KIF1A, KIFBP, KAT6B, STMN2
Goodpasture syndrome: DNPEP, CD79A, COL4A3, COL4A5, RAN
Granular cell tumor: UCHL1, CALB2, MB, MLANA, PROM2, CD68, PGM1
Granulomatous amebic encephalitis: ENTPD2, GABARAPL2, GABARAPL1, PSAT1, GMPPB, HM13, PDE8A, ADCY6
Graves' disease: TG, IL2RA, PTPN22, SCGB3A2, CTLA4, TSHR, HLA-DRB1
Gyrate atrophy: GATM, SLC6A18, ROM1, NDP, PYCR1, ALDH18A1, DXO
Reticulate acropigmentation of Kitamura: FKBP1A, POFUT1, DKC1, MYCBP2, FAM3B, ADAM10, ADAR, LRPAP1
Hajdu-Cheney syndrome: NOTCH3, HES7, NOTCH4, NOTCH1, JAG1, NOTCH2, IZUMO1
Hallermann-Streiff syndrome: IL11RA, BCOR, MID1, BCS1L, OPTN
Hantavirus pulmonary syndrome: CDH5, TRS-AGA2, TBK1, TBC1D7, FETUB, UBASH3A, HOXA1, CD40LG
Head and neck cancer: IRX2, SERPINB3, GALR2, GALR1, LOXL4, LY6D
Head and neck squamous cell carcinoma: CDKN2A, PIK3CA, FAT1, PTEN, HRAS, TP53
Heavy chain disease: PNMT, PLD6, PARD3, SLC3A2, CD40LG
Hemometra: SLC25A16, MKKS, DNAI3, CD3E, MAPK8IP1
Hemophagocytic lymphohistiocytosis: UNC13D, STXBP2, PRF1, STX11
Hemorrhagic disease: CD177, STAT5B, ASXL1, RARS1, ABL1, CALR, STAT5A, JAK2
Hemorrhagic fever with renal syndrome: RBKS, PRNT, NRAV, UBASH3A, CD40LG, HLA-DOB, LRRC3, LAIR1
Henoch-Schoenlein purpura: CD79A, HSP90AA1, MEFV, C1GALT1, SPIN3, PRTN3, CD40LG, C3
Hepatitis B: GRIN2A, BTNL2, HLA-DPA1, HLA-DQB1, HLA-DPB1, HLA-DQA2, HLA-DQB2
Hepatocellular adenoma: PSMD10, MIR1243, RALGAPA2, GPATCH4, NAXE, SCAMP3
Hereditary breast ovarian cancer: XRCC2, HSD17B6, BRCA1, BRCA2, PMS1
Hereditary coproporphyria: FECH, ALAD, HMBS, ALAS1, UROD, SPOCK1, PCBD1
Hereditary elliptocytosis: SPTA1, EPB41, SLC4A1, ACSL4, ANK1, SPTB
Hereditary mucosal leukokeratosis: KRT4, KRT2, KRT13, KRT86, KRT74, KRT6B
Hereditary sensory neuropathy: SPTLC3, TAOK3, ATL3, SPTSSA, ACTR1A
Herpangina: SCARB2, CA10, CA4, CA5A, CA6, PSMF1, CA9, C4A
Hiatus hernia: NCOA2, H1-8, ATP4A, LARS1, ISLR2, KANTR, GAST, SNX7
Hidradenoma: CRTC3, CRTC1, MAML2, PSG5, PIP, OVOL1
Hidrocystoma: S100A2, DCD, SGTA, PIP, KRT15
High pressure neurological syndrome: PGLYRP3, GRIN2A, CACNA1C, HTR2C, CACNA1B, AP5B1, GRIN1, CACNA1H
Histidinemia: QDPR, HAL, SLC6A18, CUX1, GOT1, CTH, FOXK1
Holocarboxylase synthetase deficiency: BTD, HLCS, PC, ACADVL, ACADM, ACADL, HADH
Holoprosencephaly: CDON, TGIF1, SIX3, ZIC2, FGFR1, PTCH1, GLI2
Human granulocytic anaplasmosis: FUT7, SELPLG, HGD, ABITRAM, RGR, EDC4, VAMP4
Human monocytic ehrlichiosis: GRPEL1, CLPB, ETF1, COA8, RGR
